# histone pre-mRNA stem-loop binding

Organism: Macaca mulatta
Source: Gene Ontology annotations
Aspect: molecular function
Evidence codes: IBA biological aspect of ancestor; IEA electronic annotation

Binding to a conserved stem-loop structure found in histone pre-mRNAs.

Genes annotated directly (1):
- SLBP (stem-loop histone mRNA binding protein): enables, IBA; IEA

Identifier: GO:0071207
Parent terms: is a pre-mRNA binding
